# FEZ2

Organism: Homo sapiens
Source: miEAA, NPInter precursor

microRNAs (2):
hsa-mir-194-2, hsa-mir-24-1
